GO term: positive regulation of T-helper 1 cell cytokine production
Species: Mus musculus
Database: Gene Ontology annotations
Description: Any process that activates or increases the frequency, rate or extent of T-helper 1 cell cytokine production.
Identifier: GO:2000556
Synonyms: positive regulation of Th1 cell cytokine production
Parent terms: is a positive regulation of T cell cytokine production; is a positive regulation of T-helper 1 type immune response; is a regulation of T-helper 1 cell cytokine production
Regulates: positively regulates T-helper 1 cell cytokine production
Aspect: biological process
Evidence codes: IDA direct assay; IEA electronic annotation; IMP mutant phenotype; ISO sequence orthology; ISS sequence or structural similarity

Genes annotated directly (8):
- Xcl1 (chemokine (C motif) ligand 1): involved in, IDA PMID:9973465
- Tbx21 (T-box 21): involved in, IDA PMID:10761931
- Il18r1 (interleukin 18 receptor 1): involved in, ISS; IEA; ISO
- Il1b (interleukin 1 beta): involved in, ISS; IEA; ISO
- Il1r1 (interleukin 1 receptor, type I): involved in, ISS; ISO
- Slamf1 (signaling lymphocytic activation molecule family member 1): involved in, IDA PMID:9126961
- Il18 (interleukin 18): involved in, ISS; IEA; ISO
- Arid5a (AT-rich interaction domain 5A): involved in, IMP PMID:27671645
